Gene set: TG(18:1(9Z)/20:5(5Z,8Z,11Z,14Z,17Z)/18:4(6Z,9Z,12Z,15Z))
Species: Homo sapiens
Database: Harmonizome dataset HMDB Metabolites of Enzymes
Link: http://www.hmdb.ca/metabolites/HMDB50235
Set type: metabolite
Association: protein-metabolite associations by manual literature curation
Measurement: association by literature curation

Genes (34):
- APOA5 (apolipoprotein A5)
- LIPA (lipase A, lysosomal acid type)
- CPT1A (carnitine palmitoyltransferase 1A)
- PNLIPRP1 (pancreatic lipase related protein 1)
- CPT1B (carnitine palmitoyltransferase 1B)
- APOB (apolipoprotein B)
- MOGAT1 (monoacylglycerol O-acyltransferase 1)
- PNLIP (pancreatic lipase)
- CPT2 (carnitine palmitoyltransferase 2)
- SLC27A1 (solute carrier family 27 member 1)
- CES1 (carboxylesterase 1)
- MOGAT2 (monoacylglycerol O-acyltransferase 2)
- DGAT2 (diacylglycerol O-acyltransferase 2)
- DGAT1 (diacylglycerol O-acyltransferase 1)
- LIPG (lipase G, endothelial type)
- CEL (carboxyl ester lipase)
- PNLIPRP2 (pancreatic lipase related protein 2 (gene/pseudogene))
- APOA4 (apolipoprotein A4)
- APOC3 (apolipoprotein C3)
- LIPE (lipase E, hormone sensitive type)
- PLB1 (phospholipase B1)
- PNPLA4 (patatin like domain 4, phospholipase and triacylglycerol lipase)
- APOE (apolipoprotein E)
- MGLL (monoglyceride lipase)
- CETP (cholesteryl ester transfer protein)
- MTTP (microsomal triglyceride transfer protein)
- P4HB (prolyl 4-hydroxylase subunit beta)
- PNPLA3 (patatin like domain 3, 1-acylglycerol-3-phosphate O-acyltransferase)
- LIPC (lipase C, hepatic type)
- CD36 (CD36 molecule (CD36 blood group))
- APOA1 (apolipoprotein A1)
- MOGAT3 (monoacylglycerol O-acyltransferase 3)
- LPL (lipoprotein lipase)
- LIPF (lipase F, gastric type)
